microRNA set: regulation of tumor necrosis factor-mediated signaling pathway (GO:0010803)
Species: Homo sapiens
Database: miEAA, GO Annotations indirect mature

microRNAs (605):
hsa-miR-380-5p, hsa-miR-548ap-5p, hsa-miR-4763-3p, hsa-miR-106b-5p, hsa-miR-3652, hsa-miR-4785, hsa-miR-4468, hsa-miR-523-5p, hsa-miR-548s, hsa-miR-3187-5p, hsa-miR-4720-5p, hsa-miR-373-3p, hsa-miR-4469, hsa-miR-4430, hsa-miR-2467-3p, hsa-miR-5702, hsa-miR-4766-5p, hsa-miR-4802-5p, hsa-miR-765, hsa-miR-330-3p, hsa-miR-5682, hsa-miR-302b-3p, hsa-miR-4710, hsa-let-7b-5p, hsa-miR-4697-5p,
hsa-miR-4644, hsa-miR-6849-5p, hsa-miR-197-3p, hsa-miR-193b-3p, hsa-miR-362-5p, hsa-miR-3671, hsa-miR-4695-5p, hsa-miR-20a-5p, hsa-miR-7855-5p, hsa-miR-3667-5p, hsa-miR-302c-3p, hsa-miR-1343-3p, hsa-miR-548ah-5p, hsa-miR-412-3p, hsa-miR-4709-3p, hsa-miR-1910-3p, hsa-miR-3140-5p, hsa-miR-3174, hsa-miR-5093, hsa-miR-3680-5p, hsa-miR-4713-5p, hsa-miR-4643, hsa-miR-1285-3p, hsa-miR-6779-5p, hsa-miR-6781-3p,
hsa-miR-548bb-5p, hsa-miR-6515-5p, hsa-miR-573, hsa-miR-548am-3p, hsa-miR-3941, hsa-miR-200c-3p, hsa-miR-3188, hsa-miR-6860, hsa-miR-4659b-3p, hsa-miR-1233-5p, hsa-miR-3646, hsa-miR-3929, hsa-miR-6722-3p, hsa-miR-6845-3p, hsa-miR-548e-3p, hsa-miR-508-5p, hsa-miR-3975, hsa-miR-6080, hsa-miR-195-5p, hsa-miR-6771-5p, hsa-miR-548ad-5p, hsa-miR-4684-5p, hsa-miR-1251-3p, hsa-miR-548i, hsa-miR-373-5p,
hsa-miR-3156-3p, hsa-miR-3689a-3p, hsa-miR-548x-3p, hsa-miR-6892-3p, hsa-miR-335-3p, hsa-miR-2392, hsa-miR-4772-3p, hsa-let-7d-5p, hsa-miR-4301, hsa-miR-329-3p, hsa-miR-6776-5p, hsa-miR-3689b-3p, hsa-miR-526a-5p, hsa-miR-505-3p, hsa-miR-4680-3p, hsa-miR-372-5p, hsa-miR-520d-3p, hsa-miR-3182, hsa-miR-548aj-3p, hsa-miR-520b-3p, hsa-miR-8054, hsa-miR-580-5p, hsa-miR-4300, hsa-miR-4429, hsa-miR-7-1-3p,
hsa-miR-6742-3p, hsa-miR-6873-3p, hsa-miR-519c-5p, hsa-miR-190a-3p, hsa-miR-877-3p, hsa-miR-6805-5p, hsa-miR-520g-5p, hsa-miR-526b-3p, hsa-miR-3195, hsa-miR-887-3p, hsa-miR-1260b, hsa-miR-126-5p, hsa-miR-23b-5p, hsa-miR-559, hsa-miR-6798-5p, hsa-miR-193b-5p, hsa-miR-1468-3p, hsa-miR-4635, hsa-miR-223-3p, hsa-miR-16-5p, hsa-miR-6871-5p, hsa-miR-3662, hsa-miR-548av-5p, hsa-miR-586, hsa-miR-1271-5p,
hsa-miR-4743-5p, hsa-miR-1236-3p, hsa-miR-548au-5p, hsa-miR-544b, hsa-miR-4793-5p, hsa-miR-4539, hsa-miR-17-5p, hsa-miR-3180, hsa-miR-6501-3p, hsa-miR-548w, hsa-miR-615-3p, hsa-miR-5011-5p, hsa-miR-527, hsa-miR-3179, hsa-miR-5091, hsa-miR-6894-5p, hsa-miR-623, hsa-miR-372-3p, hsa-miR-320b, hsa-miR-6511a-5p, hsa-let-7f-2-3p, hsa-miR-324-5p, hsa-miR-371a-5p, hsa-miR-612, hsa-miR-6757-3p,
hsa-miR-363-5p, hsa-miR-4649-3p, hsa-miR-6862-5p, hsa-miR-331-3p, hsa-miR-5194, hsa-miR-7-5p, hsa-miR-921, hsa-miR-6746-5p, hsa-miR-6765-5p, hsa-miR-6735-3p, hsa-miR-548j-5p, hsa-miR-1262, hsa-miR-6780b-3p, hsa-miR-429, hsa-miR-5001-5p, hsa-miR-141-5p, hsa-miR-6808-5p, hsa-miR-5192, hsa-miR-4766-3p, hsa-miR-483-3p, hsa-miR-34a-5p, hsa-miR-19a-5p, hsa-miR-8082, hsa-miR-5189-5p, hsa-miR-3184-5p,
hsa-miR-377-5p, hsa-miR-320e, hsa-miR-1277-5p, hsa-miR-5739, hsa-miR-3675-3p, hsa-miR-1976, hsa-miR-4728-5p, hsa-miR-676-5p, hsa-miR-762, hsa-miR-6780a-5p, hsa-miR-3681-5p, hsa-miR-3178, hsa-miR-1227-3p, hsa-miR-518a-5p, hsa-miR-6881-3p, hsa-miR-942-5p, hsa-miR-188-3p, hsa-miR-1200, hsa-miR-5588-5p, hsa-miR-1185-2-3p, hsa-miR-6778-5p, hsa-miR-199a-5p, hsa-miR-1237-5p, hsa-miR-4306, hsa-miR-548ay-3p,
hsa-miR-622, hsa-miR-92a-3p, hsa-miR-548k, hsa-miR-524-5p, hsa-miR-3133, hsa-miR-6886-5p, hsa-miR-7106-5p, hsa-miR-3688-3p, hsa-miR-148a-3p, hsa-miR-561-5p, hsa-miR-221-3p, hsa-miR-4685-3p, hsa-miR-451b, hsa-miR-4288, hsa-miR-595, hsa-miR-1245b-5p, hsa-miR-3199, hsa-miR-6785-5p, hsa-miR-548ae-5p, hsa-miR-2467-5p, hsa-miR-1468-5p, hsa-miR-6081, hsa-miR-548e-5p, hsa-miR-23b-3p, hsa-miR-5007-3p,
hsa-miR-4645-3p, hsa-miR-665, hsa-miR-4311, hsa-miR-6744-5p, hsa-miR-3190-5p, hsa-miR-6867-3p, hsa-miR-642a-5p, hsa-miR-181c-5p, hsa-miR-6884-5p, hsa-miR-4698, hsa-miR-3135b, hsa-miR-23a-5p, hsa-miR-4257, hsa-miR-378a-5p, hsa-miR-3658, hsa-miR-548ah-3p, hsa-miR-4722-5p, hsa-miR-423-3p, hsa-miR-4789-3p, hsa-miR-548h-5p, hsa-miR-4253, hsa-miR-6769b-5p, hsa-miR-6743-5p, hsa-miR-15a-5p, hsa-miR-506-3p,
hsa-miR-6741-5p, hsa-miR-6826-3p, hsa-miR-4777-5p, hsa-miR-520f-3p, hsa-miR-548az-3p, hsa-miR-548b-5p, hsa-miR-1249-5p, hsa-miR-6795-3p, hsa-miR-320d, hsa-miR-6086, hsa-miR-548t-3p, hsa-miR-744-3p, hsa-miR-620, hsa-miR-548at-3p, hsa-miR-548am-5p, hsa-miR-7847-3p, hsa-miR-4478, hsa-miR-29a-3p, hsa-miR-548ax, hsa-miR-483-5p, hsa-miR-30b-3p, hsa-miR-8052, hsa-miR-219a-2-3p, hsa-miR-130b-3p, hsa-miR-6797-5p,
hsa-miR-7977, hsa-miR-3529-3p, hsa-miR-548ae-3p, hsa-miR-4726-3p, hsa-miR-6726-5p, hsa-miR-362-3p, hsa-miR-17-3p, hsa-miR-4729, hsa-miR-4713-3p, hsa-miR-548y, hsa-miR-519d-3p, hsa-miR-6747-3p, hsa-miR-650, hsa-miR-551b-5p, hsa-miR-181d-5p, hsa-miR-1255b-5p, hsa-miR-6766-5p, hsa-miR-211-3p, hsa-miR-1247-3p, hsa-miR-3685, hsa-miR-7154-3p, hsa-miR-7113-3p, hsa-miR-302b-5p, hsa-miR-6827-5p, hsa-miR-4696,
hsa-miR-155-5p, hsa-miR-939-3p, hsa-miR-1229-3p, hsa-miR-365a-5p, hsa-miR-548ar-5p, hsa-miR-766-3p, hsa-miR-138-2-3p, hsa-miR-484, hsa-miR-8064, hsa-miR-32-5p, hsa-miR-93-5p, hsa-miR-1273h-5p, hsa-miR-5692a, hsa-miR-548l, hsa-miR-1321, hsa-miR-3609, hsa-miR-3926, hsa-miR-2682-3p, hsa-miR-29b-3p, hsa-miR-6783-3p, hsa-miR-656-3p, hsa-miR-296-5p, hsa-miR-4492, hsa-miR-4476, hsa-miR-3679-3p,
hsa-miR-4701-3p, hsa-miR-6740-3p, hsa-miR-6868-5p, hsa-miR-6744-3p, hsa-miR-4667-3p, hsa-miR-488-5p, hsa-miR-8065, hsa-miR-96-5p, hsa-miR-124-3p, hsa-miR-2278, hsa-miR-142-3p, hsa-miR-6720-5p, hsa-miR-548ab, hsa-miR-590-3p, hsa-miR-548b-3p, hsa-miR-519b-5p, hsa-miR-920, hsa-let-7a-5p, hsa-miR-937-5p, hsa-miR-4757-5p, hsa-miR-497-5p, hsa-miR-4733-5p, hsa-miR-183-5p, hsa-miR-4697-3p, hsa-miR-6820-5p,
hsa-miR-149-3p, hsa-miR-605-5p, hsa-miR-6818-3p, hsa-miR-3682-5p, hsa-miR-4780, hsa-miR-6090, hsa-miR-3655, hsa-miR-548ar-3p, hsa-miR-6849-3p, hsa-miR-922, hsa-miR-7110-3p, hsa-miR-518e-5p, hsa-miR-766-5p, hsa-miR-320a-3p, hsa-miR-19b-1-5p, hsa-miR-18a-5p, hsa-miR-196a-5p, hsa-miR-3163, hsa-miR-1914-3p, hsa-miR-5580-3p, hsa-miR-302d-3p, hsa-miR-500a-5p, hsa-miR-191-5p, hsa-miR-5590-3p, hsa-miR-6756-5p,
hsa-miR-7975, hsa-miR-16-1-3p, hsa-miR-142-5p, hsa-miR-548a-3p, hsa-miR-632, hsa-miR-5187-5p, hsa-miR-6515-3p, hsa-miR-519a-5p, hsa-miR-4498, hsa-miR-3074-5p, hsa-miR-4799-3p, hsa-miR-4651, hsa-miR-2114-3p, hsa-miR-19a-3p, hsa-miR-365b-5p, hsa-miR-4264, hsa-miR-5700, hsa-miR-186-3p, hsa-miR-548d-5p, hsa-miR-3142, hsa-miR-376a-3p, hsa-miR-23a-3p, hsa-miR-196a-3p, hsa-miR-101-3p, hsa-miR-450b-5p,
hsa-miR-4646-3p, hsa-miR-6792-5p, hsa-miR-636, hsa-miR-423-5p, hsa-miR-451a, hsa-miR-6833-3p, hsa-miR-651-3p, hsa-miR-4670-3p, hsa-miR-4659a-3p, hsa-miR-5196-3p, hsa-miR-6754-3p, hsa-miR-4789-5p, hsa-miR-302e, hsa-miR-6875-3p, hsa-miR-3065-5p, hsa-miR-6764-5p, hsa-miR-651-5p, hsa-miR-2276-5p, hsa-miR-4739, hsa-miR-6816-5p, hsa-miR-6727-3p, hsa-miR-6507-5p, hsa-miR-4688, hsa-miR-6738-5p, hsa-miR-6736-5p,
hsa-miR-520c-3p, hsa-miR-548ap-3p, hsa-miR-1277-3p, hsa-miR-4768-3p, hsa-miR-548ak, hsa-miR-3185, hsa-miR-151a-3p, hsa-miR-6754-5p, hsa-miR-6871-3p, hsa-miR-6757-5p, hsa-miR-548p, hsa-miR-548aq-3p, hsa-miR-23c, hsa-miR-548aq-5p, hsa-miR-6852-5p, hsa-miR-4433b-5p, hsa-miR-4682, hsa-miR-6778-3p, hsa-miR-3674, hsa-miR-520c-5p, hsa-miR-603, hsa-miR-4756-5p, hsa-miR-518d-5p, hsa-miR-26b-5p, hsa-miR-6840-3p,
hsa-miR-629-3p, hsa-miR-4740-3p, hsa-miR-4796-3p, hsa-miR-548a-5p, hsa-miR-608, hsa-miR-6837-3p, hsa-miR-4768-5p, hsa-miR-6887-3p, hsa-miR-6782-5p, hsa-miR-1915-3p, hsa-miR-563, hsa-miR-5585-5p, hsa-miR-520d-5p, hsa-miR-593-3p, hsa-miR-374a-5p, hsa-miR-616-5p, hsa-miR-6817-3p, hsa-miR-873-5p, hsa-miR-532-5p, hsa-miR-548ay-5p, hsa-miR-659-3p, hsa-miR-548j-3p, hsa-miR-3616-5p, hsa-miR-6807-5p, hsa-miR-3128,
hsa-miR-4753-5p, hsa-miR-4287, hsa-let-7e-5p, hsa-miR-1231, hsa-miR-522-5p, hsa-miR-4787-3p, hsa-miR-4324, hsa-miR-6893-5p, hsa-miR-6771-3p, hsa-miR-218-5p, hsa-miR-5589-5p, hsa-miR-548as-5p, hsa-miR-3612, hsa-miR-520e-3p, hsa-miR-181a-5p, hsa-miR-1278, hsa-miR-3667-3p, hsa-miR-371b-5p, hsa-miR-500b-5p, hsa-miR-6512-3p, hsa-miR-4441, hsa-miR-106a-3p, hsa-miR-200b-3p, hsa-miR-3196, hsa-miR-548c-5p,
hsa-miR-144-3p, hsa-miR-1324, hsa-miR-125a-5p, hsa-miR-6745, hsa-miR-219b-3p, hsa-miR-1233-3p, hsa-miR-548f-3p, hsa-miR-1185-1-3p, hsa-miR-4524a-3p, hsa-miR-302f, hsa-miR-5190, hsa-miR-203a-3p, hsa-miR-767-5p, hsa-miR-5004-5p, hsa-miR-1304-5p, hsa-miR-4483, hsa-miR-8485, hsa-miR-642a-3p, hsa-miR-302d-5p, hsa-miR-4534, hsa-miR-6895-3p, hsa-miR-6823-3p, hsa-miR-548c-3p, hsa-miR-520a-3p, hsa-miR-5571-3p,
hsa-miR-4762-5p, hsa-miR-3202, hsa-miR-4433a-3p, hsa-miR-5000-5p, hsa-miR-6883-5p, hsa-miR-1255a, hsa-miR-3180-3p, hsa-miR-1827, hsa-miR-3148, hsa-miR-452-5p, hsa-miR-181b-5p, hsa-miR-376b-3p, hsa-miR-29c-3p, hsa-miR-581, hsa-miR-1253, hsa-miR-495-3p, hsa-miR-548aw, hsa-miR-1225-3p, hsa-miR-485-5p, hsa-miR-186-5p, hsa-miR-3200-5p, hsa-miR-4270, hsa-miR-4284, hsa-miR-21-5p, hsa-miR-659-5p,
hsa-miR-4724-5p, hsa-miR-940, hsa-miR-498-5p, hsa-miR-3922-5p, hsa-miR-182-5p, hsa-miR-1306-5p, hsa-miR-302a-3p, hsa-miR-130a-5p, hsa-miR-3944-5p, hsa-miR-3689c, hsa-miR-5582-3p, hsa-miR-335-5p, hsa-miR-7-2-3p, hsa-miR-7152-5p, hsa-miR-6499-3p, hsa-miR-4528, hsa-miR-125b-5p, hsa-miR-5689, hsa-miR-7160-5p, hsa-miR-548aa, hsa-miR-425-5p, hsa-miR-6499-5p, hsa-miR-24-3p, hsa-miR-1207-5p, hsa-miR-4704-3p,
hsa-miR-6876-5p, hsa-miR-6073, hsa-miR-548ao-5p, hsa-miR-99b-3p, hsa-miR-106a-5p, hsa-miR-4279, hsa-miR-320c, hsa-miR-1909-3p, hsa-miR-6749-3p, hsa-miR-4715-3p, hsa-miR-548o-5p, hsa-miR-6799-5p, hsa-miR-4488, hsa-miR-1293, hsa-miR-548as-3p, hsa-miR-661, hsa-miR-20b-5p, hsa-miR-642b-3p, hsa-miR-4751, hsa-miR-15b-5p, hsa-miR-19b-3p, hsa-miR-503-5p, hsa-miR-384, hsa-miR-518f-5p, hsa-miR-5688,
hsa-miR-6769a-5p, hsa-miR-5591-5p, hsa-miR-486-3p, hsa-miR-4722-3p, hsa-miR-185-5p
